Organism: Mus musculus
Source: RegNetwork

Targets (1):
- Gmnn (geminin)

Regulator: Hoxb7 (homeobox B7)
